i-AAA complex
Drosophila melanogaster, Gene Ontology annotations

Protease complex of the mitochondrial inner membrane whose catalytic residues lie on the intermembrane space side of the inner membrane; involved in mitochondrial protein turnover. Contains a subunit belonging to the AAA family of ATP-dependent metalloproteases.

Identifier: GO:0031942
Parent terms: is a inner mitochondrial membrane protein complex
Aspect: cellular component
Evidence codes: ISS sequence or structural similarity

Genes annotated directly (1):
- YME1L (YME1 like ATPase): part of, ISS
